polyamine oxidase activity
Sus scrofa, Gene Ontology annotations

Catalysis of the oxidative degradation or interconversion of polyamines.

Identifier: GO:0046592
Parent terms: is a oxidoreductase activity, acting on the CH-NH group of donors, oxygen as acceptor
Child terms with annotated genes: spermine oxidase activity (1)
Aspect: molecular function
Evidence codes: IBA biological aspect of ancestor; IEA electronic annotation

Genes annotated directly (2):
- PAOX (polyamine oxidase): enables, IBA; IEA
- SMOX (spermine oxidase): enables, IBA; IEA
